Organism: Bos taurus
Source: Gene Ontology annotations
Aspect: biological process
Evidence codes: IBA biological aspect of ancestor; IEA electronic annotation; ISS sequence or structural similarity

Genes annotated directly (4):
- CYP17A1 (cytochrome P450 family 17 subfamily A member 1): involved in, ISS; IBA
- CYP46A1 (cytochrome P450 family 46 subfamily A member 1): involved in, IEA
- DHRS9 (dehydrogenase/reductase 9): involved in, IEA
- STAT5B (signal transducer and activator of transcription 5B): involved in, ISS

Genes annotated directly: involved in, IBA (4):
- AKR1C4 (aldo-keto reductase family 1, member C4 (chlordecone reductase; 3-alpha hydroxysteroid dehydrogenase, type I; dihydrodiol dehydrogenase 4))
- LOC132342107 (dihydrodiol dehydrogenase 3-like)
- 20ALPHA-HSD (placental and ovary 20alpha hydroxysteroid dehydrogenase protein)
- LOC506594 (prostaglandin F synthase 1-like)

GO term: progesterone metabolic process
The chemical reactions and pathways involving progesterone, a steroid hormone produced in the ovary which prepares and maintains the uterus for pregnancy. Also found in plants.
Identifier: GO:0042448
Synonyms: progesterone metabolism
Parent terms: is a C21-steroid hormone metabolic process; is a ketone metabolic process; is a olefinic compound metabolic process
